ventricular cardiac muscle cell membrane repolarization (GO:0099625)
Homo sapiens, miEAA, GO Annotations indirect mature

microRNAs (86):
hsa-miR-139-5p, hsa-miR-372-3p, hsa-miR-6506-5p, hsa-miR-26b-3p, hsa-miR-7977, hsa-miR-214-5p, hsa-miR-2115-3p, hsa-miR-8485, hsa-miR-520a-3p, hsa-miR-329-3p, hsa-miR-4284, hsa-miR-376a-3p, hsa-miR-765, hsa-miR-20a-5p, hsa-miR-376b-3p, hsa-miR-2392, hsa-miR-362-3p, hsa-miR-520h, hsa-miR-609, hsa-miR-520b-3p, hsa-miR-6821-5p, hsa-miR-4433a-3p, hsa-miR-6867-5p, hsa-miR-520e-3p, hsa-miR-6088,
hsa-miR-6504-3p, hsa-miR-142-3p, hsa-miR-302d-3p, hsa-miR-3924, hsa-miR-5589-5p, hsa-miR-24-3p, hsa-miR-4638-5p, hsa-miR-16-5p, hsa-miR-106a-5p, hsa-miR-17-5p, hsa-miR-4768-3p, hsa-miR-1306-5p, hsa-miR-520g-3p, hsa-miR-1277-5p, hsa-miR-223-5p, hsa-miR-4802-5p, hsa-miR-512-3p, hsa-miR-93-5p, hsa-miR-106b-5p, hsa-miR-3605-5p, hsa-miR-449c-5p, hsa-miR-143-3p, hsa-miR-374a-3p, hsa-miR-129-5p, hsa-miR-3941,
hsa-miR-6847-3p, hsa-miR-603, hsa-miR-1304-5p, hsa-miR-361-5p, hsa-miR-567, hsa-miR-6811-3p, hsa-miR-302c-3p, hsa-miR-512-5p, hsa-miR-302e, hsa-miR-190a-3p, hsa-miR-4534, hsa-miR-548v, hsa-miR-619-5p, hsa-miR-4731-5p, hsa-miR-8082, hsa-miR-4770, hsa-miR-6514-3p, hsa-miR-511-3p, hsa-miR-20b-5p, hsa-miR-3664-3p, hsa-miR-373-3p, hsa-miR-6124, hsa-miR-4708-5p, hsa-miR-186-3p, hsa-miR-302a-3p,
hsa-miR-520c-3p, hsa-miR-302b-3p, hsa-miR-5089-5p, hsa-miR-519d-3p, hsa-miR-5690, hsa-miR-510-5p, hsa-miR-297, hsa-miR-335-3p, hsa-miR-520d-3p, hsa-miR-526b-3p, hsa-miR-5011-5p
